Organism: Rattus norvegicus
Source: Reactome, Enrichment Map gene sets
Note: members projected from human orthologs

Genes (23):
- Cd247 (Cd247 molecule)
- Cd3d (CD3 delta subunit of T-cell receptor complex)
- Cd3e (CD3 epsilon subunit of T-cell receptor complex)
- Cd3g (CD3 gamma subunit of T-cell receptor complex)
- Cd4 (Cd4 molecule)
- Csk (C-terminal Src kinase)
- ENSRNOG00000065908
- ENSRNOG00000065955
- ENSRNOG00000070909
- Lck (LCK proto-oncogene, Src family tyrosine kinase)
- Pag1 (phosphoprotein membrane anchor with glycosphingolipid microdomains 1)
- Ptpn22 (protein tyrosine phosphatase, non-receptor type 22)
- Ptprc (protein tyrosine phosphatase, receptor type, C)
- Ptprj (protein tyrosine phosphatase, receptor type, J)
- RT1-Ba (RT1 class II, locus Ba)
- RT1-Bb (RT1 class II, locus Bb)
- RT1-Da (RT1 class II, locus Da)
- RT1-Db1 (RT1 class II, locus Db1)
- RT1-Db2 (RT1 class II, locus Db2)
- RT1-Ha (RT1 class II, locus Ha)
- RT1-Hb-ps1 (RT1 class II, locus Hb, pseudogene 1)
- Trav19
- Trbv16

Pathway: Phosphorylation of CD3 and TCR zeta chains
Identifier: 10185099
